carbon-oxygen lyase activity, acting on phosphates
Escherichia coli K-12, Gene Ontology annotations

Catalysis of the cleavage of a carbon-oxygen bond by elimination of a phosphate.

Identifier: GO:0016838
Parent terms: is a carbon-oxygen lyase activity
Child terms with annotated genes: 3-dehydroquinate synthase activity (1); chorismate synthase activity (1); threonine synthase activity (1); methylglyoxal synthase activity (1)
Aspect: molecular function
Evidence codes: IEA electronic annotation

Genes annotated directly (1):
- aroB (3-dehydroquinate synthase): enables, IEA

Further genes annotated to more specific terms (3):
- thrC (threonine synthase)
- mgsA (methylglyoxal synthase)
- aroC (chorismate synthase)
